Organism: Mus musculus
Source: Enrichr library Allen Brain Atlas
Set type: genes expressed above or below the brain average in a brain structure
Resource: http://www.brain-map.org/

Up-regulated or higher (301):
Klk12, Foxd4, Abcc4, Minpp1, Pkd1l1, Znrf4, Zkscan14, Spaca7, Ptchd3, Hgd, Marchf4, OR3A3, Rhbg, Smc4, C17ORF53, Ankrd1, Cd209b, C2cd4c, Ddb2, Ms4a8a, Myocd, Septin1, Prps1l1, Mmp14, Ubqln2,
Loxl2, Dock7, Txndc8, Meox2, ZNF558, Acer3, Sec61b, Gpr179, MRGPRX4, Anxa1, Slmap, Zfp41, Atoh8, Tchhl1, Samd11, Adam28, Lef1, Otx2, CXORF65, Dsg4, Hnf4g, Myo1h, Gpr22, Slf1, Aloxe3,
OR5J2, Fzd6, Or13j1, Fam169a, Slc25a43, Rab33a, CXORF23, Ndufa1, Clec4a2, Zfp689, Birc3, Hoxd4, Wdfy4, Snai3, Gc, Cxcl2, Slc67a1, Spopl, Tktl2, Oplah, Lpxn, Atp5mc1, Sox14, Mael, Tmem221,
Dennd4c, Dock11, Stx3, Egflam, Yes1, Krt14, Stag2, Fancc, Angptl7, Axin2, Pla2g1b, Mtrf1l, Ptpn13, Edn1, Fsip1, Pgpep1l, Lcn2, Ptx4, Zfp296, Itga8, Ccin, Rorb, OR1L6, Krt36, C2ORF61,
Gpr161, Amhr2, Mzt1, Or52d1, Fcgbp, Angpt4, Trem1, Or9a2, Adh4, Aldh1a1, Eppin, Tbpl2, Fgf23, Rhcg, Fcer2a, Fbxl7, Cplx3, Gnb1l, Tex11, Ms4a3, Gpr55, Slc14a2, Emp1, Tlr9, Id3,
Slc2a2, Rgs13, Zfp467, Gabrr2, Adgrf4, Or11h6, Rnase13, Tpd52l1, Tes, Dnhd1, Arhgap29, Map2k2, Slc16a3, Neurl2, Casp8, Tmprss15, Hs1bp3, OR1S1, Ntsr2, OR13C8, Crygd, Dydc1, Slc25a29, S100a6, Slc5a8,
Fam151b, Mfsd1, Lrrtm2, Serpina11, Cop1, Rsad2, Tnni3, Kdm4d, Mrc1, Marchf9, Or6n1, Sox6, Phldb2, Ddo, Ehf, Itgad, Smarca4, Tlcd2, Or4n5, Krt6b, Slc26a1, Pigc, Pigv, Zfp800, Cdhr1,
Abcb4, Gnat2, Krtap15-1, Alx4, Erg, Srd5a1, Ogg1, Nt5e, Msr1, Gins2, Irgc, Gpr82, Cib1, Elmod2, Slc11a1, Alas2, Reg4, Clec4g, Nfkb2, Pkhd1l1, Cd3g, Polq, Cxxc4, Or1b1, Casp2,
Evpl, Rhoc, Scarf1, Cacna2d4, Nyx, Hpx, C16ORF72, Tmem179b, Fat4, Ugt3a1, Erich6b, Dpy19l2, Six5, Lypd6, Lrit1, LOC102723903, Gdf15, Chchd4, Slc7a11, Opn1mw, Ccl25, Pm20d2, C3ar1, Slc6a18, C9ORF85,
Icam1, Ppy, SLCO1B3, Prdm6, Rag2, Vsig10l, Chrna9, Serpinb12, Art5, Wasf3, ZNF616, Gabrr1, Prkag3, Lrrc18, Nhej1, Gpr33, CYP2C9, Rnf144a, Tmtc4, Ano1, Agmo, Patl2, Tbx22, Chmp6, Tbc1d25,
Ifitm3, C11ORF88, Scn9a, ZNF804B, Ccr2, Npb, Nmu, Pygl, Lims2, P2rx2, Rpl27, Fcgrt, Gatc, Nudt16, Tmem39a, Riiad1, Rsbn1l, Ttll9, Mall, Kcng2, Zfpm2, Or4q3, Tacr2, Ramp1, Prg2,
Or6s1, Wdr27, Sox18, Tceal7, C19ORF18, Abcb7, CXORF66, Nek8, Tnfrsf14, Ovch2, Tph1, Chlsn, Sirt1, Nherf4, Asf1a, Cidea, Spo11, Igfals, Gpr141, Frem2, Adap2, Tigd2, Atp7b, Lman1l, Tnfsf18,
Uba1

Down-regulated or lower (300):
Proz, Vps37c, Slbp, Pdgfa, Mrps5, Syt4, Plekha1, Kdg4, Guca1b, Nab1, Nit2, Larp1, Adgrl2, L2hgdh, Ap1m1, Rbck1, Ikbkb, Zcchc8, Txndc5, Aff3, Appbp2, Cdo1, Mpnd, Trappc2l, Nucb2,
Gfi1b, Saa1, Nfkbie, Fdps, Jkamp, Fis1, Lime1, Mrpl45, Bcap31, Dhcr7, Vps54, Rpn1, Bid, Mrpl20, Marchf2, Dnajc15, Homer2, Usp48, Tead2, Gtf2h2, F2, Entpd6, Phkb, Arhgdia, Dlk1,
Tmem50b, Vkorc1l1, Scand1, Rpl35a, Erh, Plbd1, Cfap68, Mcee, Fbrs, Thop1, Riox2, Yeats2, C14ORF37, Rax, Eif4a3, Ift52, Lgals8, Gstz1, Sfrp2, Ipo13, Cs, Abhd2, Gng11, Sdf2, Krt23,
Pfdn1, Tmem218, Nol3, Glo1, Odf2l, Hax1, Tfpt, Naa16, Hinfp, Rexo2, Sirt5, Rps19, Dnajb4, Fam162a, Cnih2, Naa10, Isg15, Mrps12, Trmt5, Stn1, C10ORF35, Ube2v1, C6ORF203, Pcdh17, Cnot1,
Ubl4a, Rps13, Wnt4, Tmem186, Gmfb, Cd8b1, Cant1, Utp6, N4bp2l1, Bbox1, Ndufs1, Vps72, Ascc2, Polr3c, Adrm1, Zfp654, Kin, Tmem147, Pllp, Nudt21, Rfk, E2f4, C19ORF43, Rad54l, C3ORF38,
Rps12, Mvd, Mical2, Rps7, Ntf5, Ap3s1, Zfp410, Dbnl, Csrnp2, KIAA0895, B4galt5, Negr1, Smurf1, Plaat3, Mapre1, Abhd3, Tfcp2, Wnt1, Ptgr2, Ilkap, Aktip, Fbxl4, Osgin1, Tmed4, Retreg1,
Lcp1, Zdhhc20, Nsfl1c, Gpr85, Mrpl39, Paics, Tppp3, Apom, Dad1, Fam199x, Spryd4, Cntn1, Poc5, Mrpl12, Cdc42ep1, Hsd17b13, Ubl5, Arhgdig, Capza1, Lrrn2, Dhrs7, Erp29, C1qbp, Marco, Rc3h1,
Actn4, Cmtm4, Galnt11, Dlat, Nr4a2, Abcd4, Agtr1a, Arhgap36, Ncstn, Mrps28, Bfar, Bag2, Lig1, Col4a2, Tbrg4, Slc35b2, Bcl2l2, Kti12, Acads, Nsd1, Anln, Myh11, Yap1, Tmem242, Eloc,
Tcta, Pnoc, Olfml2b, Ap2m1, Oma1, Hlcs, Ugp2, E2f3, Gpr137, Drc3, Rps15, Eps15l1, Rabl2, Slc16a4, Ret, Slc26a8, Pnpo, Ercc4, Setd5, Rmnd1, Hip1, Klhl24, Abhd16a, Cltb, Mettl6,
Dpf2, Lsm4, Nsun2, Dnaja4, Eif2b4, Rcsd1, Picalm, Heatr1, B3gnt8, Thra, Ctnnbip1, Ache, Trim24, Prelid3b, Thoc3, Clptm1l, Sf3a1, Kctd9, Foxb1, Sec11c, Sbno1, Mef2b, Vat1, Ssr1, Cd99l2,
Ube2a, Kcnv2, Mrps22, Carm1, Lmo7, Tmem125, Kifc1, Nle1, Lcmt1, Tbc1d10b, Sack1h, Bcl7b, Ensa, Nol12, Cops8, Txn1, Hdac6, C19ORF47, Ftsj3, Tmlhe, Comtd1, Snrnp27, Edf1, Cdc34, Cpsf3,
Abraxas2, Sh3glb2, Uckl1, Uso1, Nudt1, Prkcsh, Tomm6, Slc5a3, Reep4, Penk, Evi2b, Dlx1, Daam2, Glis2, Os9, Xrcc6, Reep5, Tmem184b, Ccdc137, Pglyrp2, Mcrs1, Gtf3c6, Slc41a3, Myh4, Pfdn2

Set: Superior colliculus, sensory related
